familial non-medullary thyroid cancer
Homo sapiens, DisGeNET, all sources

UMLS: C4733333
Class: Neoplastic Process

Score 0.3 or more (4):
- BRAF (B-Raf proto-oncogene, serine/threonine kinase)
- MSH6 (mutS homolog 6)
- MEN1 (menin 1)
- MSH2 (mutS homolog 2)

Score below 0.1, mostly text-mined (13):
- HABP2 (hyaluronan binding protein 2)
- EPHB2 (EPH receptor B2)
- F9 (coagulation factor IX)
- MAPK1 (mitogen-activated protein kinase 1)
- TAS2R38 (taste 2 receptor member 38)
- PTCH1 (patched 1)
- RET (ret proto-oncogene)
- NKX2-1 (NK2 homeobox 1)
- CCDC6 (coiled-coil domain containing 6)
- AIP (AHR interacting HSP90 co-chaperone)
- TCO (Thyroid carcinoma, nonmedullary, with cell oxyphilia)
- NMTC3 (Nonmedullary thyroid carcinoma 3)
- VTRNA2-1 (vault RNA 2-1)
